Immune-Mediated Hepatitis
Homo sapiens, Harmonizome dataset DisGeNET Gene-Disease Associations

Link: https://www.disgenet.org/browser/0/1/0/C4324396
Set type: disease
Association: gene-disease associations curated from genetic association studies
Measurement: genetic association by data aggregation from genome-wide association and other genetic association studies

Genes (15):
CCL2, CXCL10, GSTT1, HPGDS, IFNG, IL2RA, IL33, ISG20, KLF14, LGALS1, PARP1, RAMP1, RIPK1, RIPK3, TNFSF10
